Organism: Bos taurus
Source: Gene Ontology annotations
Aspect: biological process
Evidence codes: IEA electronic annotation

Genes annotated directly (2):
- ERN1 (endoplasmic reticulum to nucleus signaling 1): involved in, IEA
- IDE: involved in, IEA

Further genes annotated to more specific terms (6):
- CELA2 (chymotrypsin like elastase 2)
- CTSD (cathepsin D)
- P4HB (prolyl 4-hydroxylase subunit beta)
- PCSK1 (proprotein convertase subtilisin/kexin type 1)
- SLC30A8 (solute carrier family 30 member 8)
- YIPF5 (Yip1 domain family member 5)

GO term: insulin metabolic process
The chemical reactions and pathways involving insulin.
Identifier: GO:1901142
Synonyms: insulin metabolism
Parent terms: is a protein metabolic process
Child terms with annotated genes: insulin processing (4); insulin catabolic process (3)
